Organism: Homo sapiens
Source: miEAA, miRBase Seed family mature

microRNAs (1):
- hsa-miR-6812-3p

microRNA set: CGCUCUU
